Organism: Homo sapiens
Source: Probes & Drugs

Targets (4):
- CYP2C9 (cytochrome P450 family 2 subfamily C member 9): biochemical pActivity 5.09
- SLCO1B1 (solute carrier organic anion transporter family member 1B1): cellular pActivity 5.07
- SLCO1B3 (solute carrier organic anion transporter family member 1B3): cellular pActivity 5.3
- SLCO2B1 (solute carrier organic anion transporter family member 2B1): cellular pActivity 6.1

Compound: Silybin B
